atrioventricular node cell fate commitment
Sus scrofa, Gene Ontology annotations

The commitment of cells to atrioventricular (AV) node cell fates and their capacity to differentiate into AV node cells.

Identifier: GO:0060929
Synonyms: AV node cell fate commitment
Parent terms: is a cardiac pacemaker cell fate commitment; part of atrioventricular node cell differentiation
Aspect: biological process
Evidence codes: IEA electronic annotation

Genes annotated directly (1):
- TBX5 (T-box transcription factor 5): involved in, IEA
